# cerebellar cortex development

Organism: Macaca mulatta
Source: Gene Ontology annotations
Aspect: biological process
Evidence codes: IEA electronic annotation

The process whose specific outcome is the progression of the cerebellar cortex over time, from its formation to the mature structure. The cerebellar cortex is a thin mantle of gray matter that covers the surface of each cerebral hemisphere. It has a characteristic morphology with convolutions (gyri) and crevices (sulci) that have specific functions. Six layers of nerve cells and the nerve pathways that connect them comprise the cerebellar cortex. Together, these regions are responsible for the processes of conscious thought, perception, emotion and memory as well as advanced motor function.

Genes annotated directly: involved in, IEA (5):
NAV2, NEUROD2, KIF14, CLP1, OGDH

Further genes annotated to more specific terms (19):
WHRN, FAIM2, PROX1, FOXP2, SEZ6, HSPA5, TRNP1, SEZ6L, TTBK2, TUBA4A, CBLN1, SEZ6L2, MDK, DLL1, ZNF365, UQCRQ, OPHN1, COQ8B, GRID2

Identifier: GO:0021695
Parent terms: is a animal gross anatomical part developmental process; part of cerebellum development
Child terms with annotated genes: cerebellar molecular layer development (2); cerebellar Purkinje cell layer development (11); cerebellar granular layer development (8); cerebellar cortex morphogenesis (13)
